Set: abnormal inguinal fat pad morphology
Species: Mus musculus (genes given as human orthologs)
Database: Harmonizome dataset MPO Gene-Phenotype Associations
Description: any structural anomaly of the encapsulated adipose tissue found in the groin (Mammalian Phenotype Ontology, MP_0005336)
Link: http://www.informatics.jax.org/searches/Phat.cgi?id=MP:0005336
Set type: phenotype
Association: gene-phenotype associations from phenotyping studies of knockout mice
Measurement: association by various assays depending on phenotype

Genes (41):
- ASIP (agouti signaling protein)
- BSCL2 (BSCL2 lipid droplet biogenesis associated, seipin)
- BUB1B (BUB1 mitotic checkpoint serine/threonine kinase B)
- CDKN1A (cyclin dependent kinase inhibitor 1A)
- CDKN1B (cyclin dependent kinase inhibitor 1B)
- CEBPA (CCAAT enhancer binding protein alpha)
- CIDEC (cell death inducing DFFA like effector c)
- DOK1 (docking protein 1)
- DRD2 (dopamine receptor D2)
- EIF4EBP1 (eukaryotic translation initiation factor 4E binding protein 1)
- EIF4H (eukaryotic translation initiation factor 4H)
- ESR1 (estrogen receptor 1)
- ESRRA (estrogen related receptor alpha)
- G0S2 (G0/G1 switch 2)
- GDF15 (growth differentiation factor 15)
- GHR (growth hormone receptor)
- GNG3 (G protein subunit gamma 3)
- ID2 (inhibitor of DNA binding 2)
- IL1R1 (interleukin 1 receptor type 1)
- LEP (leptin)
- LGALS12 (galectin 12)
- LIPA (lipase A, lysosomal acid type)
- LPIN1 (lipin 1)
- MSTN (myostatin)
- NOS3 (nitric oxide synthase 3)
- NPY6RP (neuropeptide Y receptor Y6, pseudogene)
- PCSK1 (proprotein convertase subtilisin/kexin type 1)
- PITPNA (phosphatidylinositol transfer protein alpha)
- PLIN1 (perilipin 1)
- PNPLA2 (patatin like domain 2, triacylglycerol lipase)
- PNRC2 (proline rich nuclear receptor coactivator 2)
- POMC (proopiomelanocortin)
- PPARG (peroxisome proliferator activated receptor gamma)
- PTPN1 (protein tyrosine phosphatase non-receptor type 1)
- RBL1 (RB transcriptional corepressor like 1)
- SAMD4A (sterile alpha motif domain containing 4A)
- SELENOM (selenoprotein M)
- SIRT1 (sirtuin 1)
- SLC30A5 (solute carrier family 30 member 5)
- WRN (WRN RecQ like helicase)
- ZEB1 (zinc finger E-box binding homeobox 1)
